Organism: Saccharomyces cerevisiae S288C
Source: Gene Ontology annotations
Aspect: biological process
Evidence codes: HGI high-throughput genetic interaction; IBA biological aspect of ancestor; IDA direct assay; IEA electronic annotation; IMP mutant phenotype; NAS non-traceable author statement

Genes annotated directly (10):
- EGD2 (Egd2p): involved in, NAS PMID:26618777
- CHP1 (ribosome-associated Tef1p biogenesis chaperone CHP1): involved in, IDA PMID:38360885; IBA
- EGD1 (Egd1p): involved in, NAS PMID:26618777
- SSZ1 (ribosome-associated complex protein SSZ1): involved in, IDA PMID:11274393; IMP PMID:11274393
- ACL4 (Acl4p): involved in, HGI with EGD2, EGD1 PMID:19325107
- TEL2 (Tel2p): involved in, IBA
- SSB2 (Hsp70 family ATPase SSB2): involved in, IDA PMID:9670014; IEA
- BTT1 (CCR4-NOT core subunit BTT1): involved in, NAS PMID:26618777
- ZUO1 (zuotin): involved in, IDA PMID:11274393; IMP PMID:11274393; IEA; IBA
- SSB1 (Hsp70 family ATPase SSB1): involved in, IDA PMID:9670014; IEA

Complexes and other annotated entities (3):
- Nascent polypeptide-associated complex, BTT1-EGD2 variant: involved in, NAS PMID:26618777
- Nascent polypeptide-associated complex, EGD1-EGD2 variant: involved in, NAS PMID:26618777
- Ribosome-associated complex: involved in, IDA PMID:11274393

GO term: 'de novo' cotranslational protein folding
The process of assisting in the correct noncovalent assembly of the ribosome-bound nascent chains of a multidomain protein whilst other parts of the protein are still being translated.
Identifier: GO:0051083
Synonyms: 'de novo' co-translational protein folding; multidomain protein assembly; nascent polypeptide association
Parent terms: is a 'de novo' protein folding
